Organism: Arabidopsis thaliana
Source: Gene Ontology annotations
Aspect: biological process
Evidence codes: IBA biological aspect of ancestor; IDA direct assay; IEA electronic annotation; IMP mutant phenotype

Genes annotated directly (12):
- ARC5 (P-loop containing nucleoside triphosphate hydrolases superfamily protein): acts upstream of or within, IMP PMID:20179140 | involved in, IBA
- AT3G02400 (SMAD/FHA domain-containing protein): acts upstream of or within, IMP PMID:28332291
- BIGYIN (Tetratricopeptide repeat (TPR)-like superfamily protein): acts upstream of or within, IMP PMID:18785999 | involved in, IBA; IEA
- DRP3A (dynamin-related protein 3A): acts upstream of or within, IMP PMID:18539750; IMP PMID:19144001 | involved in, IBA; IEA
- DRP3B (dynamin related protein): acts upstream of or within, IMP PMID:18785999; IMP PMID:19144001 | involved in, IBA; IEA
- FIS1B (Tetratricopeptide repeat (TPR)-like superfamily protein): acts upstream of or within, IMP PMID:14730085; IMP PMID:18785999 | involved in, IBA; IEA
- PEX11A (peroxin 11A): acts upstream of or within, IMP PMID:17220199 | involved in, IDA PMID:20826455; IEA; IBA
- PEX11B (peroxin 11B): acts upstream of or within, IMP PMID:17220199 | involved in, IDA PMID:20826455; IEA; IBA
- PEX11C (peroxin 11c): acts upstream of or within, IMP PMID:17220199; IMP PMID:18539750 | involved in, IDA PMID:20826455; IEA; IBA
- PEX11D (peroxin 11D): acts upstream of or within, IMP PMID:17220199; IMP PMID:18539750 | involved in, IDA PMID:20826455; IEA; IBA
- PEX11E (peroxin 11E): acts upstream of or within, IMP PMID:17220199 | involved in, IDA PMID:20826455; IEA; IBA
- SNF4 (sucrose nonfermenting-like protein): acts upstream of or within, IMP PMID:27472382

GO term: peroxisome fission
The division of a mature peroxisome within a cell to form two or more separate peroxisome compartments.
Identifier: GO:0016559
Synonyms: peroxisome division; peroxisome proliferation
Parent terms: is a organelle fission; part of peroxisome organization
